Organism: Homo sapiens
Source: CellMarker 2.0
Tissue: Embryo
Condition: normal

Marker genes (1):
- EVT: experiment (PMID 32435978)

Cell type: Colonocyte, Embryo
Papers: New avenues for systematically inferring cell-cell communication: through single-cell transcriptomics data. Protein & cell 2020 (PMID 32435978)
